Organism: Homo sapiens
Source: Enrichr library Virus-Host PPI P-HIPSTer 2020
Set type: human proteins that interact, or are predicted to interact, with a virus or viral protein
Resource: http://phipster.org/

Genes (29):
KIR3DS1 HLA-H FN1 HLA-DMA CD8A STAT3 HLA-F RBL2 ULBP1 SRC BAG3 SMAD3 STAT1 CTNNB1 RB1 HLA-G ITGA4 BRCA1 HLA-B HLA-A B2M HLA-C RBL1 RAET1L LILRB2
PSMD4 VCAM1 LILRB1 GRB2

Gene set: Human adenovirus 22 17.6 kDa protein (gene: E3)
